# GO0004322 ferroxidase activity

Organism: Homo sapiens
Source: miEAA, miRWalk GO mature

microRNAs (15):
hsa-miR-522-3p, hsa-miR-506-3p, hsa-miR-299-3p, hsa-miR-16-5p, hsa-miR-559, hsa-miR-17-5p, hsa-miR-100-5p, hsa-miR-935, hsa-miR-620, hsa-miR-624-3p, hsa-miR-589-5p, hsa-miR-26b-5p, hsa-miR-941, hsa-miR-1270, hsa-miR-124-3p
